Organism: Candida albicans SC5314
Source: Gene Ontology annotations
Aspect: biological process
Evidence codes: IBA biological aspect of ancestor; IEA electronic annotation; IGI genetic interaction; IMP mutant phenotype

Genes annotated directly (7):
- PBS2 (mitogen-activated protein kinase kinase): involved in, IBA
- BCK1 (mitogen-activated protein kinase kinase kinase): involved in, IBA
- DFI1 (Dfi1p): acts upstream of or within, IMP PMID:24155896
- CEK1 (mitogen-activated serine/threonine-protein kinase): acts upstream of or within, IGI PMID:9596738
- HST7 (mitogen-activated protein kinase kinase): acts upstream of or within, IGI with CGD:CAL0000217 PMID:8917571; IGI PMID:9596738; IGI with SGD:S000002318 PMID:8917572; IGI with SGD:S000002318 PMID:8544826 | involved in, IBA
- SSK2 (mitogen-activated protein kinase kinase kinase): acts upstream of or within, IEA | involved in, IBA
- CST20 (mitogen-activated protein kinase kinase kinase kinase): acts upstream of or within, IGI with CGD:CAL0006566, SGD:S000000999 PMID:8917571; IGI PMID:9596738; IGI with SGD:S000000999 PMID:8917572

Further genes annotated to more specific terms (15):
- CAALFM_C112430WA (uncharacterized protein)
- CAG1 (guanine nucleotide-binding protein subunit alpha)
- CEK2 (Cek2p)
- CST5 (Cst5p)
- FAR1 (cyclin-dependent protein serine/threonine kinase inhibiting protein)
- HOG1 (mitogen-activated protein kinase)
- MDS3 (Mds3p)
- MKK2 (mitogen-activated protein kinase kinase)
- RAS1 (Ras family GTPase)
- SKO1 (Sko1p)
- STE11 (mitogen-activated protein kinase kinase kinase)
- STE18 (Ste18p)
- STE2 (alpha-factor pheromone receptor)
- STE3 (Ste3p)
- STE4 (G protein subunit beta)

GO term: MAPK cascade
An intracellular protein kinase cascade containing at least a MAP kinase (MAPK). It starts with the activation of a MAP3K, and the consecutive activation of a MPK2K and a MAPK. The cascade can also contain an additional tier: the upstream MAP4K. The kinases in each tier phosphorylate and activate the kinase in the downstream tier to transmit a signal within a cell.
Identifier: GO:0000165
Synonyms: MAP kinase cascade; MAP kinase kinase kinase cascade; MAPK signal transduction; MAPKKK cascade; mitogen-activated protein kinase cascade
Parent terms: is a intracellular signaling cassette
Child terms with annotated genes: JNK cascade (1); p38MAPK cascade (4); stress-activated MAPK cascade (4); pheromone response MAPK cascade (12)
